PD230397
Homo sapiens, Probes & Drugs

Targets (5):
- TSHR (thyroid stimulating hormone receptor): biochemical pActivity 8.2
- HSD17B10 (hydroxysteroid 17-beta dehydrogenase 10): biochemical pActivity 4.55
- MAPT (microtubule associated protein tau): biochemical pActivity 6.2
- POLB (DNA polymerase beta): biochemical pActivity 4.5
- AMPC: biochemical pActivity 6.2
